Organism: Xenopus laevis
Source: Alliance of Genome Resources disease annotations
Evidence codes: IEA electronic annotation

Associated genes (6):
- pdcd1.S (programmed cell death 1 S homeolog): marker via orthology, IEA based on PDCD1 (Hsa)
- cd86.L (T-lymphocyte activation antigen CD86 L homeolog): marker via orthology, IEA based on CD86 (Hsa)
- ihh.L (indian hedgehog L homeolog): marker via orthology, IEA based on IHH (Hsa)
- cd86.S (T-lymphocyte activation antigen CD86 S homeolog): marker via orthology, IEA based on CD86 (Hsa)
- pdcd1.L (programmed cell death 1 L homeolog): marker via orthology, IEA based on PDCD1 (Hsa)
- ihh.S (indian hedgehog S homeolog): marker via orthology, IEA based on IHH (Hsa)

Disease: intestinal schistosomiasis
A schistosomiasis that involves parasitic infection of the intestine caused by Schistosoma mansoni, Schistosoma intercalatum or Schistosomiasis japonicum. The symptoms include fever, cough, abdominal pain, diarrhea, hepatosplenomegaly, colonic polyposis with bloody diarrhea and eosinophilia.
Identifier: DOID:0050597
Synonyms: intestinal schistosomiases
Parent terms: is a schistosomiasis; is a intestinal disease
